# CSRNP1 (cysteine and serine rich nuclear protein 1)

Organism: Homo sapiens
Source: ChEA3 tissue library, colon
Content: genes co-expressed with the factor in samples of this tissue

Co-expressed genes (300):
PPP1R15A, FOSB, PER1, JUND, CH507-42P11.8, NR4A1, EGR1, JUNB, PLK3, DUSP1, ATF3, SOCS3, IER2, KLF6, FOS, SLC25A25, NFKBIA, ZFP36, JUN, OTUD1, TNFAIP3, PLEKHG2, YPEL5, DUSP2, C11orf96,
TSPYL2, SIK1, RHOB, NFKBIZ, RGCC, KLF2, EGR3, GADD45B, KLF4, MYLIP, CD69, MIDN, PPP1R15B, THBD, PIM1, CITED2, NFIL3, TSC22D3, ZC3H12A, DNAJB1, PIM3, APOLD1, H1-10, BRD2, DLL1,
RGS1, TAMALIN, NXF1, HSPA1A, MCL1, HSPH1, UBC, DUSP8, CBX4, TULP2, CXCL2, PNRC1, IER5, ZFP36L1, KDM2A, SRSF7, GADD45A, NCOA7, BTG2, KLF11, ZFAND5, ARRDC3, HEXIM1, DDX39A, CLK1,
MAP1LC3B, KDM6B, DDIT3, PHF1, RELT, ADRA2B, IQCN, HBEGF, TCIM, RALGDS, DNAJA4, RELB, MAP3K8, ASTL, PMAIP1, RPL31P47, BAG3, MYADM, TRIB1, ZNF394, ADM, BTG1, NFKB2, GARIN4, ITPRIP,
HERPUD1, SOCS1, TEX14, ZFP36L2, DUSP5, ARID5A, MAFK, AKAP17A, CCN1, PELI1, CLDN5, NR4A2, NPIPB3, SNAI1, IRS2, PNP, PPP1R2C, FBRS, RP11-779O18.2, CXCR4, BHLHE40, KLF9, SFRP2, HSPA1B, EML3,
PER2, H3-3B, CEBPD, ADAMTS1, MRNIP, REXO1, IER3, SRF, IFFO2, TAF1C, LMNA, PTGDS, PFKFB3, SERTAD1, CCL3, ADAMTSL4, AQP1, RRAD, EIF4A3, FOSL2, COL14A1, JDP2, GOLGA8A, EGR2, MAPK8IP3,
DNAJA1, RPS2P5, ERN1, DXO, ZBTB10, RP11-231C14.4, RP11-326C3.4, TSC22D2, COL18A1, ZNF335, TMEM259, IRF1, NFATC2, NR1D1, RBBP6, FBXL14, ASXL1, SRSF5, WTAP, MED26, HSPA6, IFITM5, ID4, HSPA1L, NR1H2,
TIPARP, ITPKC, MAP3K6, SNRNP70, RGS5, SF1, CYYR1, LDLR, SPRY1, TUBGCP6, SELE, FOXO1, AEBP1, FAM193B, SIN3B, CDK11A, MNT, IFRD1, RGS2, AC005559.3, RSRC2, CFAP144P2, CD83, ICAM1, POFUT2,
MKNK2, BICD1P1, DEPP1, MAN2C1, DDX3X, MGP, DPPA5P4, HAPLN3, CLASRP, TRAF4, ATF4, LTBP4, SGSM2, PNKP, RYBP, IRF8, MAFB, ARMC5, TSPOAP1, RP13-228J13.6, TCF3P1, SELENOK, MAN2A2, C2CD4B, PTGER4,
CWC25, AKIRIN2, ZNF703, IL6, SH3TC1, RP11-475C16.1, MAPKAPK2, ZNF331, WEE1, BICRA, GRAMD1A, NPIPB5, KMT2B, RNF19B, HTRA3, NFKBIE, MIDEAS, PLEKHG1, CXCL12, MTMR9LP, MAFF, BCL2L11, GABBR1, NPIPA1, JMJD6,
CASKP1, ANAPC2, RHOT2, BRD4, FLT1, ICOS, USPL1, ZMIZ2, RRP12, RAPGEF1, HNRNPA0, FBLN1, PLVAP, SAFB2, GRK5, NOP53, CCDC88B, AKAP8, RELA, SFMBT2, KLHL15, CFD, CROCC, CCDC85B, PKD1P6,
ABL2, ZNF598, IRGC, PIGA, RSPO3, STAT5A, SPATA2, ARRDC2, ADAMTS9, ACAP3, MARK2P17, COL5A3, MMRN2, PIM2, MAP2K3, TTC21A, SLC2A3, CD93, FLOT1, RPL31P57, IL1R1, CCDC9, BCL3, AC255361.1, NLRP3
